Organism: Rattus norvegicus
Source: miEAA, GO Annotations indirect mature

microRNAs (1):
rno-miR-133a-3p

microRNA set: G protein-coupled UTP receptor activity (GO:0045030)
